HMGA1 (high mobility group AT-hook 1)
Homo sapiens, RegNetwork

Targets (37):
- XPA (XPA, DNA damage recognition and repair factor)
- SLC2A3 (solute carrier family 2 member 3)
- IRF1 (interferon regulatory factor 1)
- IL1B (interleukin 1 beta)
- PTGS2 (prostaglandin-endoperoxide synthase 2)
- EWSR1 (EWS RNA binding protein 1)
- HIPK2 (homeodomain interacting protein kinase 2)
- CSNK2A1 (casein kinase 2 alpha 1)
- INSR (insulin receptor)
- CDH1 (cadherin 1)
- CD44 (CD44 molecule (IN blood group))
- CRYAB (crystallin alpha B)
- SP1 (Sp1 transcription factor)
- TWIST1 (twist family bHLH transcription factor 1)
- RARG (retinoic acid receptor gamma)
- ELF1 (E74 like ETS transcription factor 1)
- KL (klotho)
- RNF4 (ring finger protein 4)
- RXRA (retinoid X receptor alpha)
- PRMT6 (protein arginine methyltransferase 6)
- TP53 (tumor protein p53)
- SRF (serum response factor)
- RAG2 (recombination activating 2)
- CDC25A (cell division cycle 25A)
- CSNK2A2 (casein kinase 2 alpha 2)
- BRCA1 (BRCA1 DNA repair associated)
- ATF2 (activating transcription factor 2)
- CEBPB (CCAAT enhancer binding protein beta)
- CXCL1 (C-X-C motif chemokine ligand 1)
- CDK1 (cyclin dependent kinase 1)
- POU1F1 (POU class 1 homeobox 1)
- POU3F1 (POU class 3 homeobox 1)
- SUFU (SUFU negative regulator of hedgehog signaling)
- JUN (Jun proto-oncogene, AP-1 transcription factor subunit)
- NFYA (nuclear transcription factor Y subunit alpha)
- CREBBP (CREB binding lysine acetyltransferase)
- PPARG (peroxisome proliferator activated receptor gamma)
